# Mouse Motor Cortex-subclass-vascular Lepotomeningeal Cell

Organism: Mus musculus
Source: Enrichr library Azimuth 2023
Set type: marker genes of a cell type
Resource: https://azimuth.hubmapconsortium.org/

Genes (9):
- Adam12 (ADAM metallopeptidase domain 12)
- Apod (apolipoprotein D)
- Bmp6 (bone morphogenetic protein 6)
- Bnc2 (basonuclin zinc finger protein 2)
- Cped1 (cadherin-like and PC-esterase domain containing 1)
- Eya2 (EYA transcriptional coactivator and phosphatase 2)
- Mgp (matrix Gla protein)
- Ranbp3l (RAN binding protein 3-like)
- Slc7a11 (solute carrier family 7 (cationic amino acid transporter, y+ system), member 11)
